# frontal lobe epilepsy

Organism: Homo sapiens
Source: DISEASES (Jensen lab), knowledge channel; confidence from 1 to 5

A focal epilepsy that is characterized by recurring seizures that affect one hemisphere of the brain.

Genes annotated directly: confidence 5, MedlinePlus (9):
NPRL2, NPRL3, CHRNA4, KCNT1, DEPDC5, CABP4, CHRNA2, CRH, CHRNB2

Identifier: DOID:3331
Synonyms: anterior fronto-polar epilepsies; Anterior Fronto-Polar Epilepsy; Benign Frontal Childhood Epilepsy; cingulate epilepsies; Cingulate Epilepsy; Frontal Lobe Epilepsies
Parent terms: is a focal epilepsy
Child terms with annotated genes: autosomal dominant nocturnal frontal lobe epilepsy (9)
